# ureter urothelium development

Organism: Sus scrofa
Source: Gene Ontology annotations
Aspect: biological process
Evidence codes: IEA electronic annotation

The process whose specific outcome is the progression of the urothelium of the ureter over time, from its formation to the mature structure. The urothelium is an epithelium that makes up the epithelial tube of the ureter.

Genes annotated directly (2):
- OSR1 (odd-skipped related transcription factor 1): involved in, IEA
- SOX9 (SRY-box transcription factor 9): involved in, IEA

Identifier: GO:0072190
Synonyms: ureter epithelium development
Parent terms: is a epithelium development; part of ureter development
